DNA replication checkpoint signaling
Rattus norvegicus, Gene Ontology annotations

A signal transduction process that contributes to a DNA replication checkpoint, that prevents the initiation of nuclear division until DNA replication is complete, thereby ensuring that progeny inherit a full complement of the genome.

Identifier: GO:0000076
Synonyms: DNA replication checkpoint; signal transduction involved in DNA replication checkpoint
Parent terms: is a DNA integrity checkpoint signaling
Child terms with annotated genes: mitotic DNA replication checkpoint signaling (7)
Aspect: biological process
Evidence codes: IBA biological aspect of ancestor; IEA electronic annotation; ISO sequence orthology; ISS sequence or structural similarity

Genes annotated directly (12):
- Cdt1 (chromatin licensing and DNA replication factor 1): involved in, IBA; IEA; ISO
- Clspn (claspin): acts upstream of, ISO | acts upstream of or within, ISO
- Dna2 (DNA replication helicase/nuclease 2): involved in, ISS
- LOC120094818 (TIMELESS-interacting protein-like): involved in, IEA
- Mdc1 (mediator of DNA damage checkpoint 1): involved in, ISS; ISO
- Rad9a (RAD9 checkpoint clamp component A): involved in, IBA
- Rad9b (RAD9 checkpoint clamp component B): involved in, IBA
- Slc25a16 (solute carrier family 25 member 16): involved in, ISS
- Timeless (timeless circadian regulator): involved in, IBA
- Tipin (timeless interacting protein): involved in, IEA; ISS; ISO
- Tipinl1 (TIMELESS interacting protein like 1): involved in, IEA
- Topbp1 (DNA topoisomerase II binding protein 1): involved in, IEA; ISO

Further genes annotated to more specific terms (6):
Donson Hus1 Nae1 Rad17 Ticrr Zfp830
